# positive regulation of meiotic DNA double-strand break formation involved in reciprocal meiotic recombination

Organism: Aspergillus nidulans FGSC A4
Source: Gene Ontology annotations
Aspect: biological process
Evidence codes: IEA electronic annotation

Any process that activates or increases the frequency, rate or extent of meiotic DNA double-strand break formation involved in reciprocal meiotic recombination.

Genes annotated directly (1):
- ANIA_03450 (serine/threonine protein kinase CDC7): involved in, IEA

Identifier: GO:1905263
Synonyms: up regulation of meiotic DNA double-strand break formation involved in reciprocal meiotic recombination; up-regulation of meiotic DNA double-strand break formation involved in reciprocal meiotic recombination; upregulation of meiotic DNA double-strand break formation involved in reciprocal meiotic recombination
Parent terms: is a positive regulation of meiotic DNA double-strand break formation; is a regulation of meiotic DNA double-strand break formation involved in reciprocal meiotic recombination
Regulates: positively regulates meiotic DNA double-strand break formation involved in reciprocal meiotic recombination
